# CDKL1 IDG kinase ARCHS4 coexpression

Organism: Homo sapiens
Source: Enrichr library ARCHS4 IDG Coexp
Set type: genes whose expression correlates most with the named gene across public RNA-seq samples
Resource: http://amp.pharm.mssm.edu/archs4

Genes (299):
ABC7-42418200C9.1, AC000367.1, AC002429.5, AC005752.10, AC006509.7, AC008686.1, AC073065.3, AC083899.1, AC091493.1, ACTR3B, ADRB1, AFMID, ALG14, ANKS4B, AP003068.18, APOBEC3D, APOOL, ARHGEF26, ARID3A, ARIH1, ASB3, ASPA, BCDIN3D, BCL10, BEND2,
BPNT1, BROX, BTBD7P1, C10orf67, C19orf48P, C2orf92, C4orf36, CA5A, CACNA1A, CCDC122, CCDC169, CCNB3P1, CCNDBP1, CCNI2, CD47, CEP43, CFAP69, CHST12, CHST5, CICP27, CMB9-22P13.1, CNR2, COMMD4, CPEB1, CSF2RA,
CTD-2062F14.2, CTD-2299E8.1, CTD-2521M24.4, CYP2A13, DAW1, DCUN1D3, DMAC2L, DNAJB5P1, DNASE1, DPP6, DR1, EFCAB11, EFR3B, EML6, EMX2, ERCC4, F2RL3, FADS3, FAM124A, FAM228B, FBXL17, FBXO48, FKBP9P1, FOXP1, GBP1P1,
GCM1, GDPGP1, GP6, GPATCH2, GPLD1, GPR35, GPR85, GSTO2, GTF2H5, H4C15, HEPACAM, HINFP, HMGN1P14, HNRNPA1P54, HTATSF1P1, HYKK, IBA57, IL6STP1, INO80C, INTS6, INTU, IRF2BPL, KB-1980E6.2, KCNE4, KCNG4,
KCNJ3, KCTD19, KIAA1210, KLLN, LANCL3, LHFPL5, LIPH, LLNLF-187D8.1, LMOD3, LPIN3, LRRC37A, LRRC74B, LRTM1, LYPD4, LYRM1, MAP3K7CL, MARCKSL1P2, MARVELD2, MARVELD3, MAS1, MCF2L2, ME2, MEMO1, METTL16, MIA2,
MIGA1, MIX23, MIXL1, MMACHC, MOGAT3, MORN3, MRPS23, MS4A10, MS4A2, MTRFR, MYO15A, MYO1H, MYO3B, NABP1, NCR1, NEK8, NIFKP4, NOG, NOVA2, NOX4, NPFFR1, NTNG1, NUGGC, OLA1P3, ONECUT3,
PCBD2, PCDHB1, PCNX2, PDE11A, PDGFA, PDZD7, PGBD4, PHC3, PIAS2, PLAG1, PLD5, POU2F3, PPARA, PPIAL4G, PPIL6, PPM1N, PRCP, PTGIR, PXMP4, PXT1, RAB12, RAD52, RGS9, RHD, RILPL1,
RIPPLY3, RNASEH2B, RNF122, RNF150, RNF168, RP1-296G17.3, RP1-34L19.1, RP11-10O17.1, RP11-111M22.2, RP11-113D6.10, RP11-113I24.1, RP11-154D6.2, RP11-15G8.1, RP11-229P13.2, RP11-24B13.2, RP11-290O12.1, RP11-2I17.1, RP11-307A17.2, RP11-334E6.2, RP11-346I3.2, RP11-350G24.2, RP11-354K4.1, RP11-358L22.2, RP11-43P5.1, RP11-44M6.3,
RP11-473P24.2, RP11-484L7.1, RP11-503N18.5, RP11-617J18.1, RP11-628J14.1, RP11-820K3.2, RP11-93O17.2, RP3-455H14.1, RP4-569D19.5, RP5-1000K24.2, RP5-928E24.4, RPGRIP1, RPL32P3, RPS2P45, RPS3AP46, RSKR, RSRC1, RTL1, SAMD12, SCLY, SCRG1, SCUBE1, SDC3, SENP2, SERAC1,
SFI1, SHISA9, SHOX, SLC25A45, SLC25A48, SLC30A7, SLC60A2P1, SLFN12L, SLITRK4, SLITRK5, SPATA17, SPATA4, SPATA6L, SRGAP1, SSH1, STPG1, SULT1A1, SUZ12P1, SYCP3, SYT12, TFAP4, TIMM50, TIPE1, TLCD2, TMEM68,
TNFSF13B, TOGARAM2, TOX4, TRAPPC3L, TRIM41, TRIM72, TRIML2, TTC28, TTC39C, TTC7B, U2AF1L4, UBTFL11, UBTFL9, USF1, USP27X, VDAC1P11, VDAC1P8, VRK3, WHAMMP2, WHAMMP3, WTIP, ZBTB20, ZBTB25, ZBTB8A, ZBTB8B,
ZC2HC1C, ZDHHC15, ZNF26, ZNF264, ZNF268, ZNF320, ZNF333, ZNF347, ZNF37BP, ZNF385D, ZNF397, ZNF414, ZNF483, ZNF527, ZNF578, ZNF66, ZNF665, ZNF688, ZNF70, ZNF891, ZNF99, ZNG1C, ZNG1E, ZSWIM1
